Organism: Homo sapiens
Source: Enrichr library Rummagene signatures
Set type: gene sets mined from supplementary tables of open-access papers
Resource: https://rummagene.com/

Labelled up (90):
SLC7A7, ATP6V0A4, ANKRD42, PIERCE2, HRK, ALS2CL, HHIP, TRPC5OS, PDZRN4, PRF1, NCOA7, VLDLR, ASNS, ADAM19, CSTA, GPT2, ARHGEF37, GPRIN3, SPP1, TIPE2, SLC3A2, JDP2, MAN1C1, EIF4EBP1, KIFC3,
BBC3, ST6GALNAC3, CRMP1, GPR18, BIN2, CCPG1, CRIP2, CUX2, A2M, QPCT, KCNK3, TM6SF1, CYRIA, GABRG1, MB, TMEM79, NEGR1, CTSG, BBS12, NAPSA, KCNQ2, DHRS2, ITGB7, PMEPA1, PSPH,
RAB39B, TRIM2, DDIT4L, RANBP3L, LPAR4, MYBPC2, CARD11, EYA4, KIF21B, PSAT1, RGS8, FAM167A, ITGB3, SDC3, MS4A7, PCDH12, TMC6, MTHFD1L, SMAGP, ARHGEF26, ARHGEF28, PLEKHA6, GRB10, MYLK4, NCOR2,
TGFBI, BANK1, FUT1, MS4A1, TUBE1, ANXA1, UCP1, MTUS2, OLAH, PIK3IP1, EGF, MMP25, ADM2, CST7, IFRD1

Gene set: PMC9198938-advancesADV2022006965-suppl2.xlsx-Supplemental Table 6-Resitant-UP
Study: PMC9198938
